CYP1A2 (Homo sapiens): relations recorded in curated interaction databases

CYP1A2 interacts with ABHD16A (IntAct/BioGRID) [PMID 32296183]; ASAH1 (IntAct/BioGRID) [PMID 28514442, 33961781]; CORO1B (IntAct/BioGRID) [PMID 30021884]; CYB5A (BioGRID) [PMID 15680923]; EPHA4 (IntAct/BioGRID) [PMID 28514442, 33961781]; FECH (IntAct/BioGRID) [PMID 28514442, 33961781]; HIF1A (BioGRID) [PMID 33500715]; HNF4A (BIND) [PMID 14988562]; PGRMC1 (IntAct/BioGRID) [PMID 28514442, 33961781]; POR (BioGRID/HPRD) [PMID 9398194, 15680923]; PRKN (BioGRID) [PMID 35256949]; UGT2B7 (IntAct) [PMID 24366439].